Set: Congenital fiber type disproportion
Species: Homo sapiens
Database: Enrichr library Rare Diseases GeneRIF Gene Lists
Set type: genes associated with a disease
Resource: https://www.ncbi.nlm.nih.gov/gene/about-generif

Genes (74):
ACTA1, ACTC1, ACTN1, AKT1, AMPH, APP, BAG3, BIN1, CACNA1S, CASQ1, CCDC78, CFL2, CLIP1, COL6A1, COL6A2, COL6A3, CUL3, DAG1, DES, DNM2, DNM3, FKRP, FLNC, GFPT1, HACD1,
HDAC4, HSPB8, IL6, ITGA7, JPH2, KBTBD13, KLHL40, KLHL41, LAMP2, LDB3, LMNA, LMOD3, MAP3K20, MAPT, MBNL1, MEGF10, MSTN, MTM1, MTMR12, MTMR14, MTMR2, MTMR6, MYH7, MYH7B, MYO18B,
MYOT, MYPN, NEB, ORAI1, PIKFYVE, PTEN, PYROXD1, RYR1, SBF2, SCN4A, SELENON, SPEG, SPINK1, STIM1, SYNE2, TMOD1, TNNT1, TNNT2, TPM1, TPM2, TPM3, TPM4, TTN, WASL
